# epinephrine signaling pathway via adrenergic receptor beta

Organism: Homo sapiens
Source: Rat Genome Database Pathway Ontology annotations
Evidence codes: TAS traceable author statement

Epinephrine acts as a hormone and a neurotransmitter. It promotes various actions by signaling via various adrenergic receptors, G-protein coupled receptor type. The beta receptors couple to the Galphas subunit. Beta 2 receptor may also couple to Galphai.

Genes annotated directly (8):
- ADRB1 (adrenoceptor beta 1): TAS PMID:19110970
- ADRB2 (adrenoceptor beta 2): TAS PMID:19110970
- ARRB1 (arrestin beta 1): TAS PMID:18268361; TAS PMID:19229505
- ARRB2 (arrestin beta 2): TAS PMID:18268361; TAS PMID:19229505
- GNAS (GNAS complex locus): TAS PMID:19110970
- GRK2 (G protein-coupled receptor kinase 2): TAS PMID:19110970; TAS PMID:19229505
- GRK5 (G protein-coupled receptor kinase 5): TAS PMID:19110970; TAS PMID:19229505
- SNX13 (sorting nexin 13): TAS PMID:17173929

Identifier: PW:0000794
Parent terms: is a epinephrine signaling pathway
